Organism: Drosophila melanogaster
Source: FlyBase gene groups

Members (2):
- SPoCk (Secretory Pathway Calcium atpase)
- SERCA (Sarco/endoplasmic reticulum Ca(2+)-ATPase)

Gene group: Sarco(endo)plasmic reticulum calcium transporting p-atpases (ATPIIA)
Identifier: FBgg0000706
Parent terms: subgroup of P-type atpase transporters (P-TMT); subgroup of P-type atpases (P-ATPASE)
